Set: ATG9
Organism: Saccharomyces cerevisiae
Source: YeastEnrichr library PPI Hubs BioGRID 2018
Set type: interaction partners of the named gene

Genes (113):
EMP24, MNR2, YPT31, PUF3, YPT7, ERV41, ATG9, ATG27, DID2, YOP1, ELO2, BOS1, STE20, SAR1, STV1, CCR4, CKA2, AKR1, SEC23, MYO2, DNF2, SED5, YIF1, VPS21, ATG18,
EMP46, SND2, YCK1, CHC1, SEC21, ATG11, VPS1, DID4, YCK3, SEC24, CLA4, MPT5, YPT1, TIF5, ERP1, FTH1, ARP2, BET1, RHO1, SEC27, CDC39, GOS1, COG3, TLG1, MCK1,
VTH1, PIL1, SFT2, ATG8, CMD1, SSO1, TLG2, SAC6, ERP2, SEC17, SSP120, PEP12, YPT52, ATG23, SEC22, CDC14, ERV25, SVP26, DHH1, APE1, PEP1, YIP3, YIP1, ATG13, GVP36,
VPS45, CDC48, TRS85, ATG1, ATG14, SEC18, SEC4, SNC2, FKS1, SEC13, DNF1, PMR1, ATG2, ATG17, SNF7, KSP1, ATG41, SNC1, COG4, YCK2, LSP1, PEP8, ERV46, SYS1, SLY1,
VPS17, CDC10, SFT1, MYO5, DRS2, UFE1, EMP47, VTI1, NEO1, COY1, TVP38, ISW1, VPS34
